Friedman Goodman syndrome
Homo sapiens, Enrichr library Rare Diseases AutoRIF ARCHS4 Predictions

Set type: genes associated with a disease
Resource: https://amp.pharm.mssm.edu/geneshot/

Genes (200):
ACP5 ADA2 ADAM8 ADAP2 ADCY7 ADGRE2 ADORA2A AIF1 AMPD3 AOAH AP5B1 APOBR ARAP1 ARHGAP30 ARRB2 ASPM BLM BUB1B C1QA C1QC C3AR1 C5AR1 CAPG CCL2 CCR1
CCRL2 CD163 CD300E CD300LB CD4 CD53 CD68 CD84 CD86 CEBPB CHST11 CLEC4E CLEC5A CMKLR1 CPVL CREG1 CSF1R CSF2RB CTSB CTSD CTSL CTSS CTSZ CXCL16 CXCL3
CYBA CYBB CYP1B1 CYTH4 DHX58 DOCK2 EMILIN2 FANCI FCER1G FCGR1A FCGR2B FCGR2C FCGR3A FCGRT FERMT3 FGR FLVCR2 FMNL1 FOLR2 FPR3 FTL FUCA1 GM2A GPR84 GRN
HCK HCLS1 HK3 ICAM1 IFI30 IFNGR2 IL10RA IL17RA IRF5 ITGAM ITGAX KCNK13 LACTB LAPTM5 LCP1 LGALS9 LGMN LHFPL2 LILRA3 LILRA6 LILRB1 LILRB2 LILRB3 LILRB4 LILRB5
LITAF LRRC25 LY96 LYN M6PR MAN2B1 MARCO MCM3 MGAT1 MMP19 MMP9 MPEG1 MS4A4A MS4A7 MSC MYO1F MYO9B NCF2 NCF4 NCKAP1L NFAM1 NFKBIE NINJ1 NLRC4 NOD2
NPC2 NPL NR1H3 NRROS OSCAR PGD PIK3AP1 PIK3R5 PILRA PKD2L1 PLA2G7 PLAUR PLCB2 PLEKHO1 PLEKHO2 PPM1M PRKCD PSAP PSTPIP2 PTAFR RAB20 RAB7B RAD51AP1 RELT RHOG
RNASE1 RNF19B RPS6KA1 SAMHD1 SH3BP1 SIGLEC1 SIGLEC9 SIRPA SIRPB2 SLAMF7 SLAMF8 SLC11A1 SLC15A3 SLC2A6 SLC37A2 SLC43A2 SLC43A3 SLC49A3 SMC4 SPHK1 SPI1 SQOR STAB1 STX11 TBXAS1
TCIRG1 TFEC THEMIS2 TLR2 TLR4 TLR8 TMEM51 TMPO TNFAIP2 TNFAIP8 TNFRSF1B TNFSF12-TNFSF13 TNFSF13 TNIP1 TREM2 TRPM2 TYMP TYROBP UNC93B1 VASP VAV1 VSIG4 WAS WDHD1 ZNF267
